Phenotype: abdominal 2 lateral trichoid sensillum lh1
Species: Drosophila melanogaster
Database: FlyBase phenotype annotations (phenotypic class, or the anatomical structure affected)
Description: Any abdominal lateral trichoid sensillum lh1 (FBbt:00002839) that is part of some abdominal segment 2 (FBbt:00000023).
Identifier: FBbt:00002841
Synonyms: abdominal 2 lateral sensillum trichodeum lh1
Parent terms: is a abdominal lateral trichoid sensillum lh1; part of larval abdominal segment 2

Genes whose perturbation gives this phenotype (1):
- Nrg (Neuroglian): Nrg<l10> (heat sensitive) PMID:9058324
